# basolateral

Organism: Homo sapiens
Source: Harmonizome dataset GeneRIF Biological Term Annotations
Set type: biological term
Association: gene-biological term associations from literature-supported statements describing functions of genes
Measurement: association by literature curation

Genes (104):
- ABCA1 (ATP binding cassette subfamily A member 1)
- ABCB1 (ATP binding cassette subfamily B member 1)
- ABCC1 (ATP binding cassette subfamily C member 1 (ABCC1 blood group))
- ABCC2 (ATP binding cassette subfamily C member 2)
- ABCC3 (ATP binding cassette subfamily C member 3)
- ABCC4 (ATP binding cassette subfamily C member 4 (PEL blood group))
- ABCC6 (ATP binding cassette subfamily C member 6)
- AJAP1 (adherens junctions associated protein 1)
- AP1B1 (adaptor related protein complex 1 subunit beta 1)
- AP1M1 (adaptor related protein complex 1 subunit mu 1)
- AP1M2 (adaptor related protein complex 1 subunit mu 2)
- AP4M1 (adaptor related protein complex 4 subunit mu 1)
- APP (amyloid beta precursor protein)
- AQP1 (aquaporin 1 (Colton blood group))
- AQP2 (aquaporin 2)
- AQP3 (aquaporin 3 (Gill blood group))
- AQP4 (aquaporin 4)
- AQP5 (aquaporin 5)
- AREG (amphiregulin)
- ATP1B1 (ATPase Na+/K+ transporting subunit beta 1)
- BEST1 (bestrophin 1)
- CALM1 (calmodulin 1)
- CASK (calcium/calmodulin dependent serine protein kinase)
- CD81 (CD81 molecule)
- CDH1 (cadherin 1)
- CFTR (CF transmembrane conductance regulator)
- CNNM4 (cyclin and CBS domain divalent metal cation transport mediator 4)
- CRHBP (corticotropin releasing hormone binding protein)
- CXCL8 (C-X-C motif chemokine ligand 8)
- EGFR (epidermal growth factor receptor)
- EGR1 (early growth response 1)
- EPB41L5 (erythrocyte membrane protein band 4.1 like 5)
- EPCAM (epithelial cell adhesion molecule)
- ERBB3 (erb-b2 receptor tyrosine kinase 3)
- EREG (epiregulin)
- FCGRT (Fc gamma receptor and transporter)
- FLOT2 (flotillin 2)
- FXYD2 (FXYD domain containing ion transport regulator 2)
- GAD1 (glutamate decarboxylase 1)
- GJA1 (gap junction protein alpha 1)
- GPA33 (glycoprotein A33)
- HEPH (hephaestin)
- HJV (hemojuvelin BMP co-receptor)
- ICAM1 (intercellular adhesion molecule 1)
- IGFBP2 (insulin like growth factor binding protein 2)
- IL6ST (interleukin 6 cytokine family signal transducer)
- ILK (integrin linked kinase)
- KCNJ10 (potassium inwardly rectifying channel subfamily J member 10)
- KCNN4 (potassium calcium-activated channel subfamily N member 4)
- KCNQ1 (potassium voltage-gated channel subfamily Q member 1)
- LEPR (leptin receptor)
- MARK2 (microtubule affinity regulating kinase 2)
- MMP28 (matrix metallopeptidase 28)
- MMP7 (matrix metallopeptidase 7)
- NCAM1 (neural cell adhesion molecule 1)
- NKD2 (NKD inhibitor of Wnt signaling pathway 2)
- P2RY6 (pyrimidinergic receptor P2Y6)
- PALS1 (protein associated with LIN7 1, MAGUK p55 family member)
- PIGR (polymeric immunoglobulin receptor)
- PRKCB (protein kinase C beta)
- RAB13 (RAB13, member RAS oncogene family)
- RHBG (Rh family B glycoprotein)
- RNF41 (ring finger protein 41)
- SDC1 (syndecan 1)
- SLC11A2 (solute carrier family 11 member 2)
- SLC12A2 (solute carrier family 12 member 2)
- SLC13A3 (solute carrier family 13 member 3)
- SLC16A1 (solute carrier family 16 member 1)
- SLC22A1 (solute carrier family 22 member 1)
- SLC22A13 (solute carrier family 22 member 13)
- SLC22A6 (solute carrier family 22 member 6)
- SLC22A8 (solute carrier family 22 member 8)
- SLC23A1 (solute carrier family 23 member 1)
- SLC23A2 (solute carrier family 23 member 2)
- SLC26A5 (solute carrier family 26 member 5)
- SLC28A1 (solute carrier family 28 member 1)
- SLC28A3 (solute carrier family 28 member 3)
- SLC29A1 (solute carrier family 29 member 1 (Augustine blood group))
- SLC29A2 (solute carrier family 29 member 2)
- SLC2A2 (solute carrier family 2 member 2)
- SLC30A1 (solute carrier family 30 member 1)
- SLC39A5 (solute carrier family 39 member 5)
- SLC3A2 (solute carrier family 3 member 2)
- SLC40A1 (solute carrier family 40 member 1)
- SLC4A1 (solute carrier family 4 member 1 (Diego blood group))
- SLC4A11 (solute carrier family 4 member 11)
- SLC4A2 (solute carrier family 4 member 2)
- SLC4A4 (solute carrier family 4 member 4)
- SLC51A (solute carrier family 51 member A)
- SLC51B (SLC51 subunit beta)
- SLC5A5 (solute carrier family 5 member 5)
- SLC6A2 (solute carrier family 6 member 2)
- SLC7A8 (solute carrier family 7 member 8)
- SLCO1B1 (solute carrier organic anion transporter family member 1B1)
- SRC (SRC proto-oncogene, non-receptor tyrosine kinase)
- ST14 (ST14 transmembrane serine protease matriptase)
- SVIL (supervillin)
- SYP (synaptophysin)
- TFR2 (transferrin receptor 2)
- TGFA (transforming growth factor alpha)
- TGFB1 (transforming growth factor beta 1)
- TJP1 (tight junction protein 1)
- TLR5 (toll like receptor 5)
- VASP (vasodilator stimulated phosphoprotein)
